Organism: Mus musculus
Source: Gene Ontology annotations
Aspect: biological process
Evidence codes: EXP inferred from experiment; IDA direct assay; IEP expression pattern; IMP mutant phenotype

Genes annotated directly (1):
- Septin3 (septin 3): involved in, EXP PMID:35932293; IDA PMID:35932293; IEP PMID:35932293; IMP PMID:35932293

GO term: protein catabolic process at presynapse
The chemical reactions and pathways resulting in the breakdown of a protein at a presynapse.
Identifier: GO:0140247
Parent terms: is a protein catabolic process at synapse
